# abnormal sinus arrhythmia

Organism: Mus musculus
Source: Mouse Genome Informatics, Mammalian Phenotype annotations of single-gene genotypes

any anomaly in the normal phenomenon of mild acceleration and slowing of the heart rate that occurs during the respiratory cycle

Genes whose perturbation gives this phenotype (39):
- Acy1 (aminoacylase 1): Acy1<em1(IMPC)J>/Acy1<em1(IMPC)J>
- Akap10 (A kinase anchor protein 10): Akap10<Gt(RRC139)Byg>/Akap10<Gt(RRC139)Byg> PMID:17485678
- Ap4e1 (adaptor-related protein complex AP-4, epsilon 1): Ap4e1<tm1b(KOMP)Wtsi>/Ap4e1<tm1b(KOMP)Wtsi>
- Atn1 (atrophin 1): Atn1<tm1b(EUCOMM)Wtsi>/Atn1<tm1b(EUCOMM)Wtsi>
- Atp6v1d (ATPase, H+ transporting, lysosomal V1 subunit D): Atp6v1d<tm1b(EUCOMM)Hmgu>/Atp6v1d<+>
- Cacna1d (calcium channel, voltage-dependent, L type, alpha 1D subunit): Cacna1d<tm1Jst>/Cacna1d<tm1Jst> PMID:10929716
- Casq2 (calsequestrin 2): Casq2<tm1Jse>/Casq2<tm1Jse> PMID:17607358; Casq2<tm2Jse>/Casq2<tm2Jse> PMID:17607358; Casq2<tm1b(KOMP)Wtsi>/Casq2<+>
- Chd2 (chromodomain helicase DNA binding protein 2): Chd2<tm1b(EUCOMM)Hmgu>/Chd2<tm1b(EUCOMM)Hmgu>
- Cog7 (component of oligomeric golgi complex 7): Cog7<tm1b(EUCOMM)Hmgu>/Cog7<+>
- Cox6b1 (cytochrome c oxidase, subunit 6B1): Cox6b1<em1(IMPC)Tcp>/Cox6b1<+>
- Dnajc21 (DnaJ heat shock protein family (Hsp40) member C21): Dnajc21<tm1.1(NCOM)Mfgc>/Dnajc21<+>
- Drc7 (dynein regulatory complex subunit 7): Drc7<em1(IMPC)J>/Drc7<em1(IMPC)J>
- Egln3 (egl-9 family hypoxia-inducible factor 3): Egln3<tm1b(EUCOMM)Wtsi>/Egln3<tm1b(EUCOMM)Wtsi>
- Enpp1 (ectonucleotide pyrophosphatase/phosphodiesterase 1): Enpp1<em1(IMPC)Ccpcz>/Enpp1<em1(IMPC)Ccpcz>
- Foxj3 (forkhead box J3): Foxj3<tm1a(EUCOMM)Wtsi>/Foxj3<+>
- Gatm (glycine amidinotransferase (L-arginine:glycine amidinotransferase)): Gatm<tm1b(KOMP)Wtsi>/Gatm<tm1b(KOMP)Wtsi>
- Gpc2 (glypican 2 cerebroglycan): Gpc2<tm1.1(KOMP)Vlcg>/Gpc2<tm1.1(KOMP)Vlcg>
- hlb233: hlb233/hlb233
- Impact (impact, RWD domain protein): Impact<em1(IMPC)Ccpcz>/Impact<em1(IMPC)Ccpcz>
- Klk10 (kallikrein related-peptidase 10): Klk10<em1(IMPC)Ccpcz>/Klk10<em1(IMPC)Ccpcz>
- Lama4 (laminin, alpha 4): Lama4<tm1Ktry>/Lama4<tm1Ktry> PMID:16204254
- Mir1a-1 (microRNA 1a-1): Mir1a-1<tm1Dsr>/Mir1a-1<tm1Dsr> PMID:24252873
- Orai1 (ORAI calcium release-activated calcium modulator 1): Orai1<tm1b(EUCOMM)Hmgu>/Orai1<+>
- Pcyox1l (prenylcysteine oxidase 1 like): Pcyox1l<em1(IMPC)J>/Pcyox1l<em1(IMPC)J>
- Pla2g5 (phospholipase A2, group V): Pla2g5<em1(IMPC)Ccpcz>/Pla2g5<em1(IMPC)Ccpcz>
- Rptor (regulatory associated protein of MTOR, complex 1): Rptor<tm2b(EUCOMM)Wtsi>/Rptor<+>
- Scarb1 (scavenger receptor class B, member 1): Scarb1<tm1b(EUCOMM)Wtsi>/Scarb1<+>
- Scarb2 (scavenger receptor class B, member 2): Scarb2<em2(IMPC)Tcp>/Scarb2<em2(IMPC)Tcp>
- Sirt1 (sirtuin 1): Sirt1<tm1b(EUCOMM)Wtsi>/Sirt1<+>
- Slc29a1 (solute carrier family 29 (nucleoside transporters), member 1): Slc29a1<tm2b(NCOM)Mfgc>/Slc29a1<tm2b(NCOM)Mfgc>
- Stk36 (serine/threonine kinase 36): Stk36<em1(IMPC)J>/Stk36<+>
- Tbx3 (T-box 3): Tbx3<tm2.1Moon>/Tbx3<tm2.1Moon> PMID:22203979
- Tbx5 (T-box 5): Tbx5<tm1.1Jse>/Tbx5<+> PMID:16870172; Tbx5<tm1Jse>/Tbx5<+> PMID:16870172
- Tlr13 (toll-like receptor 13): Tlr13<tm1.1(KOMP)Vlcg>/Y
- Tmtc3 (transmembrane and tetratricopeptide repeat containing 3): Tmtc3<tm1b(EUCOMM)Wtsi>/Tmtc3<+>
- Ucp1 (uncoupling protein 1 (mitochondrial, proton carrier)): Ucp1<tm1b(EUCOMM)Hmgu>/Ucp1<tm1b(EUCOMM)Hmgu>
- Vax1 (ventral anterior homeobox 1): Vax1<tm1b(KOMP)Mbp>/Vax1<+>
- Vnn3 (vanin 3): Vnn3<em1(IMPC)Ccpcz>/Vnn3<em1(IMPC)Ccpcz>
- Ywhaz (tyrosine 3-monooxygenase/tryptophan 5-monooxygenase activation protein, zeta polypeptide): Ywhaz<tm1b(EUCOMM)Hmgu>/Ywhaz<+>

Further genes annotated to more specific terms (36):
Hdac1 Bach1 Pla2g10 Hipk3 Ndufa8 Elmod1 Smo Nhlh1 Syn3 Paox Galk2 Adra1a Decr2 Calca Pigo Psph Idua Pou2af3 Prkar1a Mecp2 Ighmbp2 Bkgd Calhm6 Calm1 Hcn1
Cyp19a1 Bicdl1 Chst5 Csnk1g2 Rxfp2 Ank2 Lsm1 Avpi1 Ppp2r2b Gbp2 Srsf11

Identifier: MP:0004122
Synonyms: abnormal respiratory sinus arrythmia; abnormal RSA; abnormal SA
Parent terms: is a abnormal heart rate
Child terms with annotated genes: increased heart rate variability (37); decreased heart rate variability (10)
